Organism: Xenopus laevis
Source: Alliance of Genome Resources disease annotations
Evidence codes: IEA electronic annotation

Associated genes (1):
- pomk.L (protein-O-mannose kinase L homeolog): implicated via orthology, IEA based on POMK (Hsa)

Disease: muscular dystrophy-dystroglycanopathy type C12
A muscular dystrophy-dystroglycanopathy characterized by limb-girdle congenital muscular dystrophy and cognitive impairment that has material basis in homozygous or compound heterozygous mutation in the POMK gene on chromosome 8p11.21.
Identifier: DOID:0112381
Synonyms: LGMD due to POMK deficiency; Limb-girdle muscular dystrophy due to POMK deficiency; MDDGC12; MUSCULAR DYSTROPHY-DYSTROGLYCANOPATHY (LIMB-GIRDLE), TYPE C, 12; MUSCULAR DYSTROPHY-DYSTROGLYCANOPATHY, LIMB-GIRDLE, POMK-RELATED
Parent terms: is a autosomal recessive limb-girdle muscular dystrophy; is a muscular dystrophy-dystroglycanopathy
